# ZNF433 (zinc finger protein 433)

Organism: Homo sapiens
Source: ChEA3 tissue library, all tissues
Content: genes co-expressed with the factor in samples of this tissue

Co-expressed genes (300):
TACR1, GTF2F2P1, RP11-452J6.2, RABL2B, UPF3A, PLAAT3, FBXW10, RP11-335E14.1, CTD-2525I3.8, RP11-536L3.4, PAPOLG, C8orf44-SGK3, RP1-106C24.1, AC092610.12, NFX1, RP3-509L4.3, MISFA, CD200, PAX4, RP11-386I23.1, ZNF300P1, RP11-612J15.3, ARRDC3, CLDN20, ZNF143,
PABPN1, RP11-1074O12.1, MAGEB10, TAS2R13, CACUL1, RP11-329A14.1, RP11-460G11.2, ZNF514, ALDH8A1, OTOGL, RP11-545E8.1, CACNA1E, MED7, RP4-701O16.5, RP11-357G3.2, NDUFA9P1, RP11-346C16.1, PFN1P11, BBS4, NCOA2, CTD-3006G17.2, RP11-606P2.1, ZNF561, SMAD1, DOCK11P1,
ABC7-42404400C24.1, SLC22A10, AC010646.3, RAD52, SUMO4, C6orf62, SPACA3, AC007326.9, RP11-345I18.4, AC108059.2, GAPDHP55, DCAF16, AL365202.1, CYP3A43, WDR53, ERG, GUSBP1, AP006285.1, AP006285.2, SLC25A6P3, GCNA, GPR161, VWA5A, SSX13P, RP11-573M3.3,
ZNF286A, WNT9A, C2orf92, TMEM236, DCTN4, AC063976.7, CATSPER2P1, INTS4P2, RP11-678L1.1, STPG1, NFIB, GRIA1, RP4-665N4.4, PIKFYVE, RP11-10L12.2, LINC02898, BDH2P1, GPR12, VN2R19P, SRA1, ZNF544, RP11-455G16.1, KIR3DX1, NELL1, SPACA6,
WDR19, RP11-65E22.2, RP11-153M7.3, RP11-177B4.1, RP11-648O15.1, DNAJC5B, ZNF568, GRM6, METTL3, SPATA6L, RPL7P61, RP1-76C18.1, DEPDC4, GGNBP1, EPPIN, CNOT9, VLDLR, RP11-123N4.4, ASB18, IPO5P1, PJA2, DNAJC25-GNG10, ANKRD20A4P, BNIP3P40, RP11-211A18.2,
TEX9, RP11-155G14.1, DSCAML1, TAF9B, RP11-29H23.5, BRAP, AC011406.2, RP11-313P13.4, TAF9BP1, NYAP2, TEN1-CDK3, PEBP1P2, YWHAQP5, AC010412.1, AC022405.1, ZNF526, CFAP410, LYPD5, CNOT6L, CYSLTR2, ADGRG2, CD163L1, SLC22A25, ATG3, CATSPERG,
KLF8, PPP5D1P, CTC-359D24.3, ZNF619, RP11-428P16.3, RBFA, UTP6, MYT1L, SOX5, MRPS17P1, GDPD1, ICOSLG, TARS3, TMC2, ZNF621, H2BP6, SRGAP2B, RIPK2, ASH1L, SSBP2, ZNF774, FAAH2, RP11-69L16.3, WSB1, SPDYE21,
RP11-546B8.5, ZNF470, RP4-635E18.9, DTWD2, MDH1B, SUGT1P3, C10orf53, AL138479.3, ZNF492, SSUH2, RPL12P44, RP11-9E13.4, SPDYE22P, STRC, H2BC8, RPS20P4, CHMP5, CATIP, RP11-266I3.1, USP46, GLIPR1L2, RP11-65B7.2, ZNF273, ZDHHC15, CD300LD,
VSIG1, ZNF19, ANKRD20A19P, EEF1DP4, RP11-569A2.2, AC108448.2, RP11-119H12.1, RP11-212F11.1, AL513412.1, UBE2V2P3, RP11-203L2.3, ST3GAL6, RP11-113D6.10, RP1L1, ZPBP2, HMGN2P46, PCDHGA1, PAPSS1, RP11-515E23.1, RP11-490K7.4, DDHD1, ABCB9, EFCAB3, SOCS2, INSYN2A,
AP002962.1, PTBP2, CTC-535M15.1, SPDYE3, IZUMO2, TMEM68, AC136352.3, DCLRE1C, TNPO1P1, PDE6A, TOPORS, ZKSCAN7, MRPL50P2, SIGLEC8, GOLGA8R, ZFP3, RP11-606M12.1, DISP2, CTD-2542C24.14, H2AC15, PLPPR1, NREP, RP11-49K24.6, RP13-130D24.1, AC064836.3,
CTD-2370N5.3, ARID5B, SNRPEP7, PATE4, CTD-3030D20.1, MAGI2, MLLT3, PABPC1P11, ZNF843, RP11-128B16.5, RP5-1173I20.1, ZNF709, SYF2P2, RPL23AP58, HCAR1, HMSD, SECISBP2, SEC22A, ZNF320, RP5-961K14.2, KCNV1, AC005480.1, NEK1, RGPD5, CFAP36,
TRIM59, CLLU1, SAAL1, TOGARAM1, TRMT10A, BCAP31P1, RP11-169L17.3, VPS45, MTF2, CA6, SPDYE2, SLC6A20, TRIM5, ABRAXAS1, SRSF6, ZNF714, INGX, CFAP97D1, NPAP1, RP11-646I6.3, AC073551.1, CTC-563A5.4, TRGV3, AC109829.2, LPAR6
